Organism: Homo sapiens
Source: miRecords validated targets

Validated targets (1):
- ABCA1 (ATP binding cassette subfamily A member 1): PMID 20466882

microRNA: hsa-miR-33b
